Organism: Rattus norvegicus
Source: Gene Ontology annotations
Aspect: molecular function
Evidence codes: IEA electronic annotation; ISO sequence orthology

Genes annotated directly (1):
- Dhtkd1: enables, IEA; ISO

GO term: 2-oxoadipate dehydrogenase activity
Catalysis of the reaction: 2-oxoadipate + H+ + N(6)-[(R)-lipoyl]-L-lysyl-[dihydrolipoyllysine-residue succinyltransferase] = CO2 + N(6)-[(R)-S(8)-glutaryldihydrolipoyl]-L-lysyl-[dihydrolipoyllysine-residue succinyltransferase].
Identifier: GO:0160166
Parent terms: is a oxidoreductase activity, acting on the aldehyde or oxo group of donors, disulfide as acceptor
